Gene set: pvuii
Species: Homo sapiens
Database: Harmonizome dataset GeneRIF Biological Term Annotations
Set type: biological term
Association: gene-biological term associations from literature-supported statements describing functions of genes
Measurement: association by literature curation

Genes (13):
BGLAP, COL1A1, COL1A2, COMT, CYP17A1, CYP1A1, CYP2C19, ESR1, ESR2, IL6, LPL, UGT2B15, VDR
